# Chlorzoxazone

Organism: Homo sapiens
Source: Harmonizome dataset CTD Gene-Chemical Interactions
Set type: chemical
Association: gene-chemical associations by manual literature curation
Measurement: association by literature curation

A member of the class of 1,3-benzoxazoles that is 1,3-benzoxazol-2-ol in which the hydrogen atom at position 5 is substituted by chlorine. A centrally acting muscle relaxant with sedative properties, it is used for the symptomatic treatment of painful muscle spasm. (Chemical Entities of Biological Interest Ontology, CHEBI_3655)

Genes (7):
CYB5A, CYP1A1, CYP1A2, CYP2E1, KCNN4, NAT2, XDH

Link: http://ctdbase.org/detail.go?type=chem&acc=D002753
